Organism: Homo sapiens
Source: miEAA, miRPathDB Reactome mature

microRNAs (4):
- hsa-miR-145-5p
- hsa-miR-190a-5p
- hsa-miR-6717-5p
- hsa-miR-4312

microRNA set: Diseases of glycosylation
